Organism: Homo sapiens
Source: Enrichr library Virus-Host PPI P-HIPSTer 2020
Set type: human proteins that interact, or are predicted to interact, with a virus or viral protein
Resource: http://phipster.org/

Genes (126):
- ABI1 (abl interactor 1)
- ANXA11 (annexin A11)
- APC (APC regulator of Wnt signaling pathway)
- APOA4 (apolipoprotein A4)
- APP (amyloid beta precursor protein)
- ARHGAP17 (Rho GTPase activating protein 17)
- ARHGAP42 (Rho GTPase activating protein 42)
- ARHGEF38 (Rho guanine nucleotide exchange factor 38)
- ARHGEF4 (Rho guanine nucleotide exchange factor 4)
- ATM (ATM serine/threonine kinase)
- BAG3 (BAG cochaperone 3)
- BAIAP2 (BAR/IMD domain containing adaptor protein 2)
- BRCA1 (BRCA1 DNA repair associated)
- CD101 (CD101 molecule)
- CD4 (CD4 molecule)
- CD8A (CD8 subunit alpha)
- CD8B (CD8 subunit beta)
- CDK2 (cyclin dependent kinase 2)
- CEP162 (centrosomal protein 162)
- CLTC (clathrin heavy chain)
- CSNK2A1 (casein kinase 2 alpha 1)
- CTLA4 (cytotoxic T-lymphocyte associated protein 4)
- CTNNB1 (catenin beta 1)
- CUL1 (cullin 1)
- CUL3 (cullin 3)
- DST (dystonin)
- ELAVL1 (ELAV like RNA binding protein 1)
- EP300 (EP300 lysine acetyltransferase)
- ESR1 (estrogen receptor 1)
- EZR (ezrin)
- FER (FER tyrosine kinase)
- FN1 (fibronectin 1)
- FTH1 (ferritin heavy chain 1)
- GABRA4 (gamma-aminobutyric acid type A receptor subunit alpha4)
- GABRB1 (gamma-aminobutyric acid type A receptor subunit beta1)
- GABRB3 (gamma-aminobutyric acid type A receptor subunit beta3)
- GAS7 (growth arrest specific 7)
- GRB2 (growth factor receptor bound protein 2)
- GSK3B (glycogen synthase kinase 3 beta)
- HAPLN2 (hyaluronan and proteoglycan link protein 2)
- HGS (hepatocyte growth factor-regulated tyrosine kinase substrate)
- HOXA3 (homeobox A3)
- HSP90AB1 (heat shock protein 90 alpha family class B member 1)
- HSPA4 (heat shock protein family A (Hsp70) member 4)
- HSPA5 (heat shock protein family A (Hsp70) member 5)
- HSPA8 (heat shock protein family A (Hsp70) member 8)
- IGSF6 (immunoglobulin superfamily member 6)
- IGSF8 (immunoglobulin superfamily member 8)
- IGSF9 (immunoglobulin superfamily member 9)
- ISG15 (ISG15 ubiquitin like modifier)
- KAT2B (lysine acetyltransferase 2B)
- KIR3DL2 (killer cell immunoglobulin like receptor, three Ig domains and long cytoplasmic tail 2)
- KIR3DS1 (killer cell immunoglobulin like receptor, three Ig domains and short cytoplasmic tail 1)
- LILRB1 (leukocyte immunoglobulin like receptor B1)
- LILRB2 (leukocyte immunoglobulin like receptor B2)
- MACF1 (microtubule actin crosslinking factor 1)
- MPZL3 (myelin protein zero like 3)
- MSN (moesin)
- NPC1 (NPC intracellular cholesterol transporter 1)
- NPM1 (nucleophosmin 1)
- OR10H1 (olfactory receptor family 10 subfamily H member 1)
- OR4D9 (olfactory receptor family 4 subfamily D member 9)
- OR51T1 (olfactory receptor family 51 subfamily T member 1)
- OR52E5 (olfactory receptor family 52 subfamily E member 5)
- PFAS (phosphoribosylformylglycinamidine synthase)
- PIK3R1 (phosphoinositide-3-kinase regulatory subunit 1)
- PIK3R2 (phosphoinositide-3-kinase regulatory subunit 2)
- PIK3R3 (phosphoinositide-3-kinase regulatory subunit 3)
- PILRA (paired immunoglobin like type 2 receptor alpha)
- PILRB (paired immunoglobin like type 2 receptor beta)
- PKN1 (protein kinase N1)
- PLEC (plectin)
- PPP2CA (protein phosphatase 2 catalytic subunit alpha)
- PPP2CB (protein phosphatase 2 catalytic subunit beta)
- PRC1 (protein regulator of cytokinesis 1)
- PSME2 (proteasome activator subunit 2)
- PTK2 (protein tyrosine kinase 2)
- Q6P2N6
- RAD23B (RAD23 nucleotide excision repair protein B)
- RB1 (RB transcriptional corepressor 1)
- RBL1 (RB transcriptional corepressor like 1)
- RBL2 (RB transcriptional corepressor like 2)
- SCN2B (sodium voltage-gated channel beta subunit 2)
- SCN3B (sodium voltage-gated channel beta subunit 3)
- SFN (stratifin)
- SIRPA (signal regulatory protein alpha)
- SIRPB2 (signal regulatory protein beta 2)
- SMAD3 (SMAD family member 3)
- SPTA1 (spectrin alpha, erythrocytic 1)
- SPTAN1 (spectrin alpha, non-erythrocytic 1)
- SPTB (spectrin beta, erythrocytic)
- SPTBN1 (spectrin beta, non-erythrocytic 1)
- SPTBN5 (spectrin beta, non-erythrocytic 5)
- SQSTM1 (sequestosome 1)
- SRC (SRC proto-oncogene, non-receptor tyrosine kinase)
- STAT1 (signal transducer and activator of transcription 1)
- STAT3 (signal transducer and activator of transcription 3)
- STX2 (syntaxin 2)
- STX3 (syntaxin 3)
- TAP1 (transporter 1, ATP binding cassette subfamily B member)
- TBK1 (TANK binding kinase 1)
- THY1 (Thy-1 cell surface antigen)
- TLN1 (talin 1)
- TOM1L2 (target of myb1 like 2 membrane trafficking protein)
- TPM1 (tropomyosin 1)
- TPM2 (tropomyosin 2)
- TPM3 (tropomyosin 3)
- TPM4 (tropomyosin 4)
- TRA (T cell receptor alpha locus)
- TRGV3 (T cell receptor gamma variable 3)
- TRIB3 (tribbles pseudokinase 3)
- TRIM28 (tripartite motif containing 28)
- UBB (ubiquitin B)
- UBC (ubiquitin C)
- UBD (ubiquitin like modifier D)
- VARS1 (valyl-tRNA synthetase 1)
- VCAM1 (vascular cell adhesion molecule 1)
- VPREB3 (V-set pre-B cell surrogate light chain 3)
- VSTM2B (V-set and transmembrane domain containing 2B)
- VSTM4 (V-set and transmembrane domain containing 4)
- YWHAB (tyrosine 3-monooxygenase/tryptophan 5-monooxygenase activation protein beta)
- YWHAE (tyrosine 3-monooxygenase/tryptophan 5-monooxygenase activation protein epsilon)
- YWHAG (tyrosine 3-monooxygenase/tryptophan 5-monooxygenase activation protein gamma)
- YWHAH (tyrosine 3-monooxygenase/tryptophan 5-monooxygenase activation protein eta)
- YWHAQ (tyrosine 3-monooxygenase/tryptophan 5-monooxygenase activation protein theta)
- YWHAZ (tyrosine 3-monooxygenase/tryptophan 5-monooxygenase activation protein zeta)

Set: Ebola virus - Mayinga, Zaire, 1976 virion spike glycoprotein precursor (gene: GP)
